tendon
Homo sapiens, Harmonizome dataset GeneRIF Biological Term Annotations

A tough cord or band of dense white fibrous connective tissue that unites a muscle with some other part (as a bone) and transmits the force which the muscle exerts. (BRENDA Tissue and Enzyme Source Ontology, BTO_0001356)

Set type: biological term
Association: gene-biological term associations from literature-supported statements describing functions of genes
Measurement: association by literature curation

Genes (47):
- ACAN (aggrecan)
- ADAM12 (ADAM metallopeptidase domain 12)
- ADAMTS14 (ADAM metallopeptidase with thrombospondin type 1 motif 14)
- ADRA2A (adrenoceptor alpha 2A)
- AKT1 (AKT serine/threonine kinase 1)
- BDNF (brain derived neurotrophic factor)
- BGN (biglycan)
- BMP2 (bone morphogenetic protein 2)
- CASP3 (caspase 3)
- COL14A1 (collagen type XIV alpha 1 chain)
- COL1A1 (collagen type I alpha 1 chain)
- COL2A1 (collagen type II alpha 1 chain)
- COL3A1 (collagen type III alpha 1 chain)
- COL5A1 (collagen type V alpha 1 chain)
- CXCL3 (C-X-C motif chemokine ligand 3)
- CYC1 (cytochrome c1)
- DCN (decorin)
- ESR1 (estrogen receptor 1)
- FAM111B (FAM111 trypsin like peptidase B)
- FKBP10 (FKBP prolyl isomerase 10)
- GDF6 (growth differentiation factor 6)
- HIF1A (hypoxia inducible factor 1 subunit alpha)
- IGF1 (insulin like growth factor 1)
- LDLR (low density lipoprotein receptor)
- MLANA (melan-A)
- MMP1 (matrix metallopeptidase 1)
- MMP8 (matrix metallopeptidase 8)
- MSTN (myostatin)
- MYC (MYC proto-oncogene, bHLH transcription factor)
- NGF (nerve growth factor)
- PGR (progesterone receptor)
- PITX2 (paired like homeodomain 2)
- PRDX5 (peroxiredoxin 5)
- PTGER4 (prostaglandin E receptor 4)
- PTGS1 (prostaglandin-endoperoxide synthase 1)
- PTGS2 (prostaglandin-endoperoxide synthase 2)
- PTK2 (protein tyrosine kinase 2)
- RAB7A (RAB7A, member RAS oncogene family)
- SPAST (spastin)
- TACR1 (tachykinin receptor 1)
- TGFB1 (transforming growth factor beta 1)
- TH (tyrosine hydroxylase)
- TIMP2 (TIMP metallopeptidase inhibitor 2)
- TLR2 (toll like receptor 2)
- TNC (tenascin C)
- TNMD (tenomodulin)
- VEGFA (vascular endothelial growth factor A)
